Organism: Mus musculus
Source: Gene Ontology annotations
Aspect: biological process
Evidence codes: IBA biological aspect of ancestor; IEA electronic annotation; IMP mutant phenotype; ISO sequence orthology; ISS sequence or structural similarity

Genes annotated directly (3):
- Chst14 (carbohydrate sulfotransferase 14): involved in, ISS; IBA; IEA; ISO
- Dse: involved in, IBA; IEA
- Dsel: acts upstream of or within, IMP (occurs in brain) PMID:22496542; IMP (occurs in metanephros) PMID:22496542 | involved in, IBA; IEA

Further genes annotated to more specific terms (10):
Chst12, Arsb, Csgalnact2, B3gat3, Idua, Ids, B3galt6, Ust, Hexb, Hexa

GO term: dermatan sulfate proteoglycan metabolic process
The chemical reactions and pathways involving dermatan sulfate proteoglycans, which consist of a core protein linked to a dermatan sulfate glycosaminoglycan. The dermatan sulfate chain is composed of the repeating disaccharide unit beta-(1,4)-D-hexuronic acid-beta-(1,3)-N-acetyl-D-galactosamine. The former can be a mixture of sulfated and nonsulfated D-glucuronic and L-iduronic acids, and the latter can be O-sulfated.
Identifier: GO:0050655
Synonyms: chondroitin sulfate B proteoglycan metabolic process; chondroitin sulfate B proteoglycan metabolism; dermatan sulfate proteoglycan metabolism; dermatan sulphate proteoglycan metabolic process; dermatan sulphate proteoglycan metabolism
Parent terms: is a proteoglycan metabolic process
Child terms with annotated genes: dermatan sulfate proteoglycan catabolic process (5); dermatan sulfate proteoglycan biosynthetic process (7)
